Transcription factor: YY2 (YY2 transcription factor)
Species: Homo sapiens
Database: ChEA3 tissue library, innate immunity
Content: genes co-expressed with the factor in samples of this tissue

Co-expressed genes (300):
SLC43A3, NAA50, E2F4, TSLIG3A, PRELID3B, CNOT11, TMEM214, LRRC59, SLC25A13, CEP20, SERPINB8, SELENOF, FIZ1, USP14, PPRC1, HMGXB3, RPRD1B, TWNK, ANXA5, YRDC, MT-CO3, ZDHHC5, RAD23A, DOT1L, IRAK1,
SEH1L, GOLT1B, PSMB2, RP11-486B10.4, NOB1, VAMP7, ZNF513, E2F3, CERS2, NUP188, EMP1, CHCHD4, NANP, AGAP6, ADGRE2, MT-CO2, TEX261, NPLOC4, SMIM30, ARL8B, MTRR, MT-ATP6, TMEM69, HIVEP3, RCC2,
ABRACL, RPF2, ELOC, ZNF202, CAPN15, GRPEL1, ATP13A3, BRPF1, SLCO4A1, DAZAP1, OTUD4, TRMT10C, NSMAF, UBLCP1, EFHD2, FERMT3, ISG20L2, BYSL, SURF4, PIK3R5, ADRM1, E2F6, POP1, MRTO4, AMMECR1,
NOP14, FASTKD1, C2orf76, ABCE1, TRAF3, CAPZB, PMM2, ARHGDIA, NOL6, ATP1A1, SMS, PDE12, DESI1, CHRAC1, ACSL4, SRSF2, NOM1, RP11-101O6.2, ZNF598, MED15, FGFRL1, PSMC2, CRLF1, GATA2, RNF6,
RPS6KA3, RAB5C, CCNC, AC011290.5, PNO1, S100A11, DAZAP2, OSTC, PUS1, TMCO1, CYP1B1, GLRX2, SKAP2, SHLD2, LTAP1, AHRR, HNRNPAB, CLN6, BRIX1, FHL3, MRPS22, LYAR, PSMA1, TMED6, POLR2C,
SRC, ZFYVE28, LPXN, VAC14, GSK3A, PPTC7, DHX15, KRT80, SF3B4, TDG, SRP72, ZNF706, AMPD3, ABITRAM, MAFK, DNAJC25-GNG10, MLLT6, CFAP157, VPS26A, SLC25A32, USP12, LOXHD1, TTC4, JARID2, PDCD11,
VAV1, RHEB, SZRD1, NSUN2, SNX9, MDFIC, METTL18, BCL2L2, ZNF384, BCL7B, TGFB1, PPP6C, PHAF1, RP5-1142J19.2, MGAT2, ATP5PF, SLC39A13, MAP2K7, TYW3, IFNGR2, UTP4, MTRF1L, SEC23IP, FASTKD2, EIF4H,
DUSP6, BOP1, SERPINB2, MYO19, PACSIN2, EMD, CEBPZOS, UBE2I, NOP58, KCMF1, CTD-2228K2.1, UBE2Q1, SLC10A3, DDX21, ATP5MF, PNP, INSIG1, PSME3, RPS2P5, PSMD11, PRR22, NACC1, HPCAL1, HGS, GAR1,
GNPNAT1, WBP1LP2, M6PR, ST3GAL6, GLRX3, PSMC1, COQ10B, NFE2L2, PLOD3, FBRS, REXO1, MPZ, DAP, GPATCH4, VPS37C, PAXIP1, GPR68, CTD-2522E6.4, IFNAR2, PELO, FMNL3, MAPK13, CHUK, ATAD3B, P4HB,
ARHGEF2, LRP12, YBX3, SMG9, TFB2M, ATP6V1B2, ADARB1, WDR1, TMEM138, DAGLA, CLK2, METTL1, EIF2A, MEF2A, CS, RNF185, TTLL11, CPSF7, PDCD10, PSMG1, PRCC, GANAB, ZNF646, SLC11A2, METAP1D,
ME2, ELL2, SEMA6B, POLR1A, ZNF597, PUM3, NAT10, ZNF335, DUS1L, FTL, BAG6, ZNF787, SLC35B3, RNF167, PPIF, PRKCD, TIMP1, ATF1, TAF9, FAM107B, PARVB, LRTM2, ABRAXAS2, ZBTB7A, PPP1R11,
INPP1, CLUH, SH3BP2, RNFT1, URM1, CACNA2D4, URB2, MAGOH, PITPNB, GET3, PGAM5, TMEM165, SPRYD7, SLC25A19, PA2G4, TMC8, DHX16, SLC23A2, UBE3C, CEBPB, PSMA3, PPAN, PIGT, TPP1, SGTB
